NONMMUG021330
Mus musculus, miEAA, NPInter mature

microRNAs (14):
mmu-miR-670-3p, mmu-miR-7670-3p, mmu-miR-3064-5p, mmu-miR-211-5p, mmu-miR-1928, mmu-miR-351-5p, mmu-miR-204-5p, mmu-miR-7220-3p, mmu-miR-3085-3p, mmu-miR-6370, mmu-miR-6901-5p, mmu-miR-582-5p, mmu-miR-139-5p, mmu-miR-149-5p
